Organism: Homo sapiens
Source: Harmonizome dataset COMPARTMENTS Text-mining Protein Localization Evidence Scores
Set type: cellular component
Association: protein-cellular component associations from automated text-mining of biomedical literature
Measurement: association by text-mining

Genes (36):
NEDD1, HAUS6, PCNT, CNTLN, CEP72, TUBGCP2, CEP192, CDK5RAP2, KIZ, FIGN, NINL, PLK1, TUBGCP4, MZT2B, MZT2A, AKAP9, CEP55, NEK9, BLOC1S2, CLASP2, CDK1, NUP107, NIN, NDC80, TPX2,
AXIN2, SPAST, NME7, AXIN1, MAP4, TUBA1A, CALM3, CALM2, CALM1, MAP2, MAPT

Set: gamma-tubulin ring complex
A multiprotein complex composed of gamma-tubulin and other non-tubulin proteins that forms a flexible open ring structure thought to be the unit of nucleation at the minus end of a microtubule. (Gene Ontology, GO_0008274)
